Organism: Homo sapiens
Source: Probes & Drugs

Targets (4):
- ALDH1A1 (aldehyde dehydrogenase 1 family member A1): biochemical pActivity 4.65
- KDM4E (lysine demethylase 4E): biochemical pActivity 4.4
- MAPT (microtubule associated protein tau): biochemical pActivity 4.8
- TGR: biochemical pActivity 4.4

Compound: PD234036
